# [isocitrate dehydrogenase (NADP+)] kinase activity

Organism: Pseudomonas aeruginosa PAO1
Source: Gene Ontology annotations
Aspect: molecular function
Evidence codes: IBA biological aspect of ancestor; IEA electronic annotation

Catalysis of the reaction: ATP + L-seryl-[isocitrate dehydrogenase] = ADP + H+ + O-phospho-L-seryl-[isocitrate dehydrogenase].

Genes annotated directly (1):
- aceK (bifunctional isocitrate dehydrogenase kinase/phosphatase): enables, IEA; IBA

Identifier: GO:0008772
Parent terms: is a protein serine kinase activity
